TRPC4 (Homo sapiens): relations recorded in curated interaction databases

TRPC4 interacts with DRD2 (BioGRID) [PMID 18261457]; FKBP4 (BioGRID) [PMID 15199065]; HOMER3 (BioGRID) [PMID 14505576]; ITCH (HPRD) [PMID 17110928]; ITPR1 (BioGRID/HPRD) [PMID 11163362, 14505576]; ITPR2 (IntAct/BioGRID/HPRD) [PMID 11163362]; ITPR3 (BioGRID/HPRD) [PMID 11163362, 11290752]; MX1 (BIND/IntAct/HPRD) [PMID 15757897]; NHERF1 (HPRD) [PMID 10980202]; PHB1 (IntAct/BioGRID) [PMID 30021884]; PINK1 (BioGRID) [PMID 31300519]; POLR1G (BioGRID) [PMID 34079125]; TJP1 (HPRD) [PMID 15540229]; TNFRSF1A (BioGRID) [PMID 20458742]; TRPC1 (BioGRID/HPRD) [PMID 12032305, 12857742]; TRPC3 (BioGRID/HPRD) [PMID 12857742]; TRPC4AP (BioGRID) [PMID 20458742]; TRPC5 (BioGRID/HPRD) [PMID 12032305, 12857742]; TRPC6 (BioGRID/HPRD) [PMID 12857742]; USP13 (BioGRID) [PMID 33961781].
TRPC4 is in a complex with TRPC3 (CORUM) [PMID 16537542].